Organism: Homo sapiens
Source: DisGeNET, curated associations
Class: Finding

Associated genes (10):
- IFNGR1 (interferon gamma receptor 1): score 0.40; CTD; 0 papers
- TLR2 (toll like receptor 2): score 0.40; CTD; 0 papers
- CISH (cytokine inducible SH2 containing protein): score 0.30; CTD; 0 papers
- SP110 (SP110 nuclear body protein): score 0.30; CTD; 0 papers
- IFNG (interferon gamma): score 0.30; CTD; 0 papers
- CCL2 (C-C motif chemokine ligand 2): score 0.30; CTD; 0 papers
- SLC11A1 (solute carrier family 11 member 1): score 0.30; CTD; 0 papers
- CD209 (CD209 molecule): score 0.30; CTD; 0 papers
- TIRAP (TIR domain containing adaptor protein): score 0.30; CTD; 0 papers
- IRGM (immunity related GTPase M): score 0.30; CTD; 0 papers

Disease: MYCOBACTERIUM TUBERCULOSIS, SUSCEPTIBILITY TO (finding)
UMLS: C1834752
